Gene list: Hereditary angioedema
Species: Homo sapiens
Database: Enrichr library Rare Diseases GeneRIF ARCHS4 Predictions
Set type: genes associated with a disease
Resource: https://www.ncbi.nlm.nih.gov/gene/about-generif

Genes (200):
F12, MTND4P20, CFH, RBP5, SLC22A7, ALDH4A1, PROC, CYP2D6, CFB, ORM2, CFHR3, GLYATL1, ARG1, AOX1, BAAT, ACSM2A, PLG, HABP2, HGFAC, SERPINC1, C1R, APOC1, UGT1A1, ABCG5, ITIH1,
CYP4A22, GLYAT, NR1H4, C3P1, SDS, CYP2C18, CFHR5, PON1, C8G, NAT2, GJB1, LRG1, GLYCTK, MTARC2, C4BPA, ACSM2B, GATM, TMPRSS6, APOH, C5, SEC16B, SLC28A1, TMEM82, ITIH4, APOA5,
CYP2C8, KHK, CYP4A11, C9, MST1, CYP2C9, RBP4, BHMT2, HNF4A, PLGLB2, CYP2B6, RP4-608O15.3, AGXT, DMGDH, AKR1C4, PCK2, LPA, AGXT2, ALDOB, EPHX1, APOC4, CFHR4, TDO2, FMO3, SERPINF2,
INHBC, SERPINA4, APCS, MBL2, ADH6, ALB, ADH4, HPN, GYS2, APOC3, APOF, UGT1A9, SLC17A4, C1S, EHHADH, KNG1, C6, AMBP, SERPINA10, ADH1A, ANGPTL3, SERPING1, FGB, PCK1, FGA,
ACOT12, ADH1B, CYP2E1, SLC2A2, ENTPD5, TAT, HGD, CYP4F2, MASP2, C2, FCN2, BHMT, RGN, UGT2B15, ANG, HSD17B6, ABCB11, ADH1C, ABCC6, GNMT, MAT1A, OIT3, DPYS, FETUB, APOC4-APOC2,
TFR2, SLC22A10, C4B, MAOB, PAH, SLC38A3, SLC22A1, PRODH2, ACOX2, UROC1, UGT1A3, HPD, GBP7, VNN1, OTC, PGLYRP2, UGT2B10, C8A, RP5-966M1.6, ITIH3, SLC25A47, F2, AMDHD1, SERPINA1, C8B,
F9, HPR, F7, CES2, IGFALS, HP, CYP2A6, FGL1, HAO2, SAA4, NR1I2, UGT2B4, AFM, AADAC, G6PC1, ORM1, HRG, ACSM5, HPX, MLXIPL, A1CF, CFHR2, ABCG8, APOC2, SLCO1B1,
TMEM176A, F13B, OAF, C3, CFHR1, CCL15-CCL14, CYP2J2, F11, UGT1A4, HAO1, ABCB4, RARRES2, A1BG, CREB3L3, AKR7A3, FGG, SLC10A1, UGT2B7, FTCD, VTN, SELENOP, CYP8B1, ASGR2, CPB2, PIPOX
